microRNA set: NLS-bearing protein import into nucleus (GO:0006607)
Species: Homo sapiens
Database: miEAA, GO Annotations indirect mature

microRNAs (473):
hsa-let-7a-2-3p, hsa-let-7a-5p, hsa-let-7b-5p, hsa-let-7c-5p, hsa-let-7d-5p, hsa-let-7e-5p, hsa-let-7f-5p, hsa-let-7g-3p, hsa-let-7g-5p, hsa-let-7i-5p, hsa-miR-100-5p, hsa-miR-101-3p, hsa-miR-103a-3p, hsa-miR-106a-5p, hsa-miR-106b-3p, hsa-miR-106b-5p, hsa-miR-1199-5p, hsa-miR-1200, hsa-miR-1203, hsa-miR-1205, hsa-miR-1229-3p, hsa-miR-1236-3p, hsa-miR-1237-3p, hsa-miR-1244, hsa-miR-1248,
hsa-miR-1252-3p, hsa-miR-1253, hsa-miR-125b-5p, hsa-miR-1277-5p, hsa-miR-1279, hsa-miR-128-3p, hsa-miR-1281, hsa-miR-1285-5p, hsa-miR-1292-3p, hsa-miR-1293, hsa-miR-1296-5p, hsa-miR-1297, hsa-miR-1304-3p, hsa-miR-1305, hsa-miR-132-3p, hsa-miR-133a-3p, hsa-miR-133b, hsa-miR-1343-3p, hsa-miR-139-5p, hsa-miR-141-3p, hsa-miR-142-5p, hsa-miR-143-5p, hsa-miR-144-3p, hsa-miR-1468-3p, hsa-miR-1470,
hsa-miR-147a, hsa-miR-148a-3p, hsa-miR-148b-3p, hsa-miR-149-5p, hsa-miR-150-5p, hsa-miR-151a-5p, hsa-miR-151b, hsa-miR-152-3p, hsa-miR-154-3p, hsa-miR-155-5p, hsa-miR-15a-5p, hsa-miR-15b-5p, hsa-miR-16-5p, hsa-miR-17-3p, hsa-miR-17-5p, hsa-miR-181a-5p, hsa-miR-181b-5p, hsa-miR-181c-5p, hsa-miR-181d-5p, hsa-miR-186-3p, hsa-miR-186-5p, hsa-miR-187-5p, hsa-miR-1909-3p, hsa-miR-190a-3p, hsa-miR-1915-3p,
hsa-miR-192-5p, hsa-miR-193b-3p, hsa-miR-194-5p, hsa-miR-195-5p, hsa-miR-196a-5p, hsa-miR-197-3p, hsa-miR-1976, hsa-miR-198, hsa-miR-19a-3p, hsa-miR-19b-3p, hsa-miR-200a-3p, hsa-miR-202-5p, hsa-miR-205-3p, hsa-miR-208a-5p, hsa-miR-208b-5p, hsa-miR-20a-3p, hsa-miR-20a-5p, hsa-miR-20b-5p, hsa-miR-2115-5p, hsa-miR-2116-5p, hsa-miR-212-3p, hsa-miR-216a-3p, hsa-miR-218-5p, hsa-miR-219a-1-3p, hsa-miR-221-3p,
hsa-miR-222-3p, hsa-miR-24-3p, hsa-miR-2467-3p, hsa-miR-2681-5p, hsa-miR-26a-5p, hsa-miR-26b-5p, hsa-miR-27a-3p, hsa-miR-27b-3p, hsa-miR-27b-5p, hsa-miR-28-5p, hsa-miR-297, hsa-miR-300, hsa-miR-302a-3p, hsa-miR-302b-3p, hsa-miR-302c-3p, hsa-miR-302d-3p, hsa-miR-302e, hsa-miR-3065-3p, hsa-miR-3074-5p, hsa-miR-30a-3p, hsa-miR-30a-5p, hsa-miR-30b-5p, hsa-miR-30c-5p, hsa-miR-30d-3p, hsa-miR-30d-5p,
hsa-miR-30e-3p, hsa-miR-30e-5p, hsa-miR-3123, hsa-miR-3124-3p, hsa-miR-3125, hsa-miR-3127-5p, hsa-miR-3136-5p, hsa-miR-3139, hsa-miR-3140-5p, hsa-miR-3150b-3p, hsa-miR-3173-3p, hsa-miR-3185, hsa-miR-3190-5p, hsa-miR-3194-3p, hsa-miR-3200-5p, hsa-miR-320a-3p, hsa-miR-323a-5p, hsa-miR-324-5p, hsa-miR-326, hsa-miR-329-3p, hsa-miR-330-3p, hsa-miR-335-5p, hsa-miR-337-3p, hsa-miR-33a-3p, hsa-miR-33a-5p,
hsa-miR-33b-5p, hsa-miR-340-5p, hsa-miR-342-3p, hsa-miR-34a-5p, hsa-miR-3617-5p, hsa-miR-362-3p, hsa-miR-3646, hsa-miR-3658, hsa-miR-365a-3p, hsa-miR-365b-3p, hsa-miR-3662, hsa-miR-3675-3p, hsa-miR-3678-3p, hsa-miR-3681-3p, hsa-miR-3681-5p, hsa-miR-3685, hsa-miR-3688-3p, hsa-miR-372-3p, hsa-miR-373-3p, hsa-miR-374a-3p, hsa-miR-374c-5p, hsa-miR-375-3p, hsa-miR-376a-2-5p, hsa-miR-378a-3p, hsa-miR-378a-5p,
hsa-miR-381-3p, hsa-miR-383-3p, hsa-miR-384, hsa-miR-3916, hsa-miR-3918, hsa-miR-3924, hsa-miR-3925-3p, hsa-miR-3925-5p, hsa-miR-3926, hsa-miR-3927-3p, hsa-miR-3927-5p, hsa-miR-3941, hsa-miR-3973, hsa-miR-3977, hsa-miR-3978, hsa-miR-409-3p, hsa-miR-409-5p, hsa-miR-411-5p, hsa-miR-412-3p, hsa-miR-421, hsa-miR-423-3p, hsa-miR-423-5p, hsa-miR-424-5p, hsa-miR-4257, hsa-miR-4264,
hsa-miR-4270, hsa-miR-4273, hsa-miR-4276, hsa-miR-4279, hsa-miR-4281, hsa-miR-4302, hsa-miR-4303, hsa-miR-4311, hsa-miR-4428, hsa-miR-4432, hsa-miR-4434, hsa-miR-4438, hsa-miR-4439, hsa-miR-4441, hsa-miR-4455, hsa-miR-4458, hsa-miR-4465, hsa-miR-4477a, hsa-miR-4477b, hsa-miR-4480, hsa-miR-4484, hsa-miR-4485-5p, hsa-miR-4496, hsa-miR-4500, hsa-miR-4501,
hsa-miR-4502, hsa-miR-4504, hsa-miR-4516, hsa-miR-4524a-5p, hsa-miR-4524b-5p, hsa-miR-4527, hsa-miR-4531, hsa-miR-455-3p, hsa-miR-455-5p, hsa-miR-4635, hsa-miR-4652-3p, hsa-miR-4659a-3p, hsa-miR-4659b-3p, hsa-miR-4662a-3p, hsa-miR-4662a-5p, hsa-miR-4667-3p, hsa-miR-4677-5p, hsa-miR-4684-5p, hsa-miR-4698, hsa-miR-4699-3p, hsa-miR-4699-5p, hsa-miR-4700-3p, hsa-miR-4712-5p, hsa-miR-4722-3p, hsa-miR-4726-3p,
hsa-miR-4738-3p, hsa-miR-4755-3p, hsa-miR-4762-5p, hsa-miR-4768-5p, hsa-miR-4778-3p, hsa-miR-4784, hsa-miR-4786-5p, hsa-miR-4789-3p, hsa-miR-4789-5p, hsa-miR-4793-3p, hsa-miR-4797-3p, hsa-miR-484, hsa-miR-485-3p, hsa-miR-485-5p, hsa-miR-487a-3p, hsa-miR-487a-5p, hsa-miR-487b-5p, hsa-miR-495-3p, hsa-miR-497-3p, hsa-miR-497-5p, hsa-miR-499a-5p, hsa-miR-5001-3p, hsa-miR-5003-5p, hsa-miR-5004-5p, hsa-miR-5006-5p,
hsa-miR-5007-3p, hsa-miR-5007-5p, hsa-miR-5010-3p, hsa-miR-5011-5p, hsa-miR-503-5p, hsa-miR-505-5p, hsa-miR-508-5p, hsa-miR-5088-5p, hsa-miR-511-3p, hsa-miR-513a-5p, hsa-miR-515-5p, hsa-miR-516a-3p, hsa-miR-516b-3p, hsa-miR-516b-5p, hsa-miR-518a-5p, hsa-miR-519d-3p, hsa-miR-519d-5p, hsa-miR-519e-5p, hsa-miR-520a-3p, hsa-miR-520b-3p, hsa-miR-520c-3p, hsa-miR-520d-3p, hsa-miR-520d-5p, hsa-miR-520e-3p, hsa-miR-520g-3p,
hsa-miR-520h, hsa-miR-524-3p, hsa-miR-524-5p, hsa-miR-525-3p, hsa-miR-526b-3p, hsa-miR-527, hsa-miR-532-3p, hsa-miR-539-3p, hsa-miR-539-5p, hsa-miR-542-3p, hsa-miR-548a-5p, hsa-miR-548ab, hsa-miR-548ad-5p, hsa-miR-548ae-3p, hsa-miR-548ae-5p, hsa-miR-548ag, hsa-miR-548ah-3p, hsa-miR-548ai, hsa-miR-548aj-3p, hsa-miR-548aj-5p, hsa-miR-548ak, hsa-miR-548am-3p, hsa-miR-548am-5p, hsa-miR-548ap-5p, hsa-miR-548aq-3p,
hsa-miR-548aq-5p, hsa-miR-548ar-5p, hsa-miR-548as-5p, hsa-miR-548au-5p, hsa-miR-548av-5p, hsa-miR-548aw, hsa-miR-548ay-5p, hsa-miR-548az-5p, hsa-miR-548b-5p, hsa-miR-548ba, hsa-miR-548bb-5p, hsa-miR-548c-3p, hsa-miR-548c-5p, hsa-miR-548d-5p, hsa-miR-548f-5p, hsa-miR-548g-5p, hsa-miR-548h-5p, hsa-miR-548i, hsa-miR-548j-3p, hsa-miR-548j-5p, hsa-miR-548k, hsa-miR-548n, hsa-miR-548o-5p, hsa-miR-548s, hsa-miR-548t-5p,
hsa-miR-548u, hsa-miR-548v, hsa-miR-548w, hsa-miR-548x-3p, hsa-miR-548x-5p, hsa-miR-548y, hsa-miR-551b-5p, hsa-miR-5571-5p, hsa-miR-5584-3p, hsa-miR-559, hsa-miR-5590-3p, hsa-miR-567, hsa-miR-5688, hsa-miR-5692a, hsa-miR-5695, hsa-miR-5697, hsa-miR-570-5p, hsa-miR-5703, hsa-miR-576-3p, hsa-miR-581, hsa-miR-582-5p, hsa-miR-599, hsa-miR-603, hsa-miR-6074, hsa-miR-6077,
hsa-miR-6080, hsa-miR-6083, hsa-miR-6132, hsa-miR-615-3p, hsa-miR-619-5p, hsa-miR-627-3p, hsa-miR-641, hsa-miR-642a-3p, hsa-miR-642b-3p, hsa-miR-646, hsa-miR-6501-3p, hsa-miR-6503-5p, hsa-miR-6504-3p, hsa-miR-6507-3p, hsa-miR-6508-5p, hsa-miR-655-3p, hsa-miR-662, hsa-miR-6715a-3p, hsa-miR-6722-3p, hsa-miR-6727-3p, hsa-miR-6733-3p, hsa-miR-6736-3p, hsa-miR-6739-3p, hsa-miR-6747-3p, hsa-miR-6750-3p,
hsa-miR-6751-3p, hsa-miR-6753-3p, hsa-miR-6754-3p, hsa-miR-6754-5p, hsa-miR-676-5p, hsa-miR-6764-5p, hsa-miR-6771-3p, hsa-miR-6778-3p, hsa-miR-6783-3p, hsa-miR-6787-3p, hsa-miR-6795-3p, hsa-miR-6801-5p, hsa-miR-6807-5p, hsa-miR-6817-3p, hsa-miR-6818-5p, hsa-miR-6826-3p, hsa-miR-6826-5p, hsa-miR-6827-5p, hsa-miR-6831-5p, hsa-miR-6832-5p, hsa-miR-6833-3p, hsa-miR-6836-5p, hsa-miR-6838-5p, hsa-miR-6840-3p, hsa-miR-6847-5p,
hsa-miR-6849-3p, hsa-miR-6849-5p, hsa-miR-6850-3p, hsa-miR-6859-5p, hsa-miR-6868-3p, hsa-miR-6871-5p, hsa-miR-6873-3p, hsa-miR-6875-3p, hsa-miR-6884-5p, hsa-miR-6885-3p, hsa-miR-6887-3p, hsa-miR-6890-3p, hsa-miR-6891-5p, hsa-miR-7-1-3p, hsa-miR-7-2-3p, hsa-miR-7-5p, hsa-miR-708-5p, hsa-miR-7107-3p, hsa-miR-7110-3p, hsa-miR-7151-3p, hsa-miR-7152-5p, hsa-miR-7156-5p, hsa-miR-7161-5p, hsa-miR-7162-5p, hsa-miR-744-5p,
hsa-miR-760, hsa-miR-765, hsa-miR-766-3p, hsa-miR-770-5p, hsa-miR-7703, hsa-miR-7856-5p, hsa-miR-802, hsa-miR-8054, hsa-miR-8067, hsa-miR-8087, hsa-miR-8485, hsa-miR-876-3p, hsa-miR-877-3p, hsa-miR-890, hsa-miR-891b, hsa-miR-9-5p, hsa-miR-924, hsa-miR-92a-3p, hsa-miR-93-3p, hsa-miR-93-5p, hsa-miR-942-5p, hsa-miR-943, hsa-miR-98-5p
